Gene list: Lung v1-L2-Ionocyte
Species: Homo sapiens
Database: Enrichr library Azimuth 2023
Set type: marker genes of a cell type
Resource: https://azimuth.hubmapconsortium.org/

Genes (9):
ATP6V1B1, BIK, BSND, FOXI1, HEPACAM2, PSMG1, SMIM11, TMEM61, TMPRSS11E
